Organism: Mus musculus
Source: miEAA, GO Annotations indirect mature

microRNAs (7):
mmu-miR-1191a, mmu-miR-1948-3p, mmu-miR-203-3p, mmu-miR-20a-5p, mmu-miR-3061-3p, mmu-miR-694, mmu-miR-92a-3p

microRNA set: epidermal cell division (GO:0010481)
